MNX1 26342078 CHIPSEQ MIN64N MOUSE
Mus musculus (genes given as human orthologs), ChEA3, literature ChIP-seq library

Content: genes bound by the factor in one published ChIP-seq study

Putative targets (1650):
AACS, AATF, ABCA13, ABCC5, ABCD2, ABL2, ABTB3, ACADL, ACER1, ACIN1, ACKR5, ACSL1, ACTA1, ACTA2, ACTR1B, ACTR8, ADAM21, ADAM23, ADAMTS14, ADAMTS15, ADAMTS19, ADAMTS2, ADAMTS20, ADAMTS4, ADCY5,
ADCY8, ADGRB1, ADGRB3, ADGRE4P, ADGRL1, ADH1A, ADH4, ADIPOR1, ADRA1B, ADSS2, AEBP1, AGFG1, AHI1, AIFM2, AIG1, AIM2, AIRE, AIRN, AKAP1, AKAP10, AKAP12, ALDH9A1, ALDOC, ALG10B, ALG3,
ALK, ALKBH3, ALOX12, ALOX15, ALOXE3, AMER2, AMH, AMN, ANGPTL1, ANKRD28, ANKRD44, ANKRD45, ANKRD52, ANKRD55, ANKS3, ANO7, ANO8, ANTXR1, ANXA6, AP1S3, AP3M2, AP4E1, APBA3, APC2, APPL2,
AQP4, ARC, ARF1, ARF6, ARFGEF1, ARHGAP18, ARHGAP22, ARHGAP27, ARHGAP9, ARHGDIG, ARHGEF3, ARID1B, ARID3A, ARID5A, ARID5B, ARL15, ARL8A, ARSG, ASAH1, ASAP2, ASB2, ASCC2, ASCL1, ASF1A, ASIC1,
ASIC4, ASNSD1, ASPNAT, ASPRV1, ASS1, ASXL3, ATF3, ATF6, ATP10B, ATP1A4, ATP1B2, ATP5F1A, ATP6V0A1, ATP8A2, ATP8B1, ATXN1, AUH, AVPI1, AVPR1A, AXIN2, B3GAT2, B4GALNT2, B4GALT3, B4GALT4, BAG1,
BAHCC1, BAIAP2, BARD1, BARX1, BASP1, BATF3, BAZ1A, BBC3, BBIP1, BCAS1, BCAS2, BCL11B, BCLAF1, BCR, BDKRB1, BDKRB2, BECN1, BICC1, BLTP3B, BLZF1, BMP2, BMP6, BMPR2, BOC, BPTF,
BSG, BSPRY, BTBD7, BTN2A2, BUB1B, C14orf39, C1QTNF1, C2CD4C, C2CD4D, C4A, CABP4, CABP7, CACNA1E, CACNA1G, CACNA1I, CACNA1S, CACNA2D1, CACNA2D2, CACNA2D3, CACNG2, CADM3, CALB2, CALHM6, CALR3, CAMK1G,
CAMK2N1, CAMK2N2, CAMSAP2, CAND1, CAPN11, CAPNS1, CARD14, CASP8, CAVIN1, CBFA2T2, CBLN2, CBX1, CBX4, CBX8, CCAR1, CCDC138, CCDC152, CCDC154, CCDC162P, CCDC34, CCDC40, CCDC47, CCDC6, CCDC63, CCDC83,
CCDC85A, CCDC85C, CCDC88C, CCL5, CCND2, CCNG1, CCNO, CCNT2, CD14, CD160, CD200, CD200R1L, CD34, CD37, CD80, CDC42BPA, CDC42SE1, CDC6, CDCP2, CDH11, CDH23, CDH6, CDH7, CDHR2, CDK12,
CDK13, CDK17, CDK19, CDK5R1, CDKN1A, CDKN2AIP, CDYL, CELA1, CENPF, CENPH, CEP290, CEP97, CERCAM, CERK, CFAP53, CFLAR, CHCHD10, CHD1, CHD3, CHD4, CHDH, CHIT1, CHORDC1, CHPT1, CHRM1,
CHRNG, CHST10, CIMAP1D, CINP, CITED2, CITED4, CKS1B, CLASP1, CLDN5, CLDN7, CLIP1, CLIP4, CLK1, CLK2, CLN5, CLTB, CLXN, CMTM5, CNGA3, CNIH3, CNOT2, CNTN2, COBLL1, COG3, COL13A1,
COL18A1, COL1A1, COL23A1, COL5A3, COL6A1, COL6A2, COL9A1, COPS7B, COQ10B, CORO1A, CORO6, CPNE8, CPXM1, CRAMP1, CREB3L3, CRELD2, CRHBP, CRHR1, CRIP3, CRIPT, CRLF3, CRYBA1, CRYBG1, CS, CSE1L,
CSF2, CSF2RA, CSF3, CSMD3, CSNK1D, CSPP1, CSRP2, CSTB, CTDSP2, CTLA4, CTSG, CUL3, CUL7, CXCR2, CYB5R1, CYBRD1, CYGB, CYP27B1, CYP2U1, CYTL1, DAPK1, DAZAP2, DBNDD1, DCBLD1, DCSTAMP,
DDHD1, DDX41, DEDD, DEF6, DEGS1, DES, DGCR2, DHRS2, DHRS7B, DICER1, DIMT1, DIP2C, DIRAS2, DLGAP1, DLX2, DLX3, DLX4, DMRT2, DMRTA2, DNA2, DNAAF1, DNAJB2, DNAJB3P, DNAJB7, DNAJC14,
DNAJC4, DNER, DNLZ, DNMBP, DNMT3B, DNMT3L, DNPEP, DNTT, DNTTIP1, DOC2B, DOCK10, DOCK9, DOK3, DPM3, DRC8, DRD4, DRG1, DRG2, DSEL, DUS1L, DUSP14, DUSP28, DYNC1H1, DYNLL2, DYRK1A,
DYRK2, DYRK3, DZIP1, E2F3, E2F7, EAPP, EBF2, ECHDC3, EEF1A2, EFNA5, EGFR, EGLN2, EGR2, EGR3, EID3, EIF4E, EIF4G1, EIF4H, EIF5B, ELANE, ELAVL4, ELFN2, EMB, EML1, EML2,
EMX1, ENC1, ENDOG, ENDOU, ENOX1, ENPP1, ENTR1, EOMES, EP400, EPHA7, EPM2A, ERBB3, ESRP1, ESRRG, ESYT2, ETAA1, ETFA, ETV5, EXOC7, EYA1, EYA4, F2RL2, F5, FABP7, FAM117A,
FAM135A, FAM135B, FAM171A2, FAM181B, FAM186B, FAN1, FANCE, FARP1, FBLL1, FBXL19, FBXO5, FCHSD1, FCRL6, FDFT1, FERMT2, FEZF1, FGD6, FGF18, FGF2, FGF9, FHL5, FIBCD1, FJX1, FKBP10, FKBP14,
FKBP5, FLACC1, FLNB, FMN2, FMNL1, FMO2, FN1, FNDC3B, FNIP2, FOS, FOXA1, FOXC1, FOXD1, FOXD4, FOXE1, FOXF2, FOXG1, FOXJ1, FRAT2, FRG1, FRK, FRMD5, FRMD6, FRRS1, FRS2,
FRY, FST, FUT1, FYN, FZD2, FZD8, GABRB1, GABRB2, GABRR3, GADD45B, GAL3ST2, GALNT14, GALNT16, GALNT4, GALR2, GAP43, GAPVD1, GAREM1, GARIN1A, GART, GAS2L2, GAS2L3, GASK1B, GBX2, GCGR,
GDF11, GDF5, GDF7, GDI2, GIPC2, GJD3, GLI2, GLIPR1L2, GLMN, GLRB, GLRX2, GLS, GLUL, GLYAT, GMPR, GNA11, GNA13, GNA14, GNA15, GNAT2, GNAZ, GNPTAB, GNS, GOLGA5, GOLIM4,
GP1BA, GPAA1, GPATCH2, GPATCH8, GPBP1, GPC6, GPLD1, GPR137C, GPR25, GPR37L1, GPR45, GPR84, GPR88, GPS1, GPX2, GPX8, GRAP, GRB10, GREM2, GRIFIN, GRIP1, GRM1, GRM4, GRN, GSC,
GSTT1, GSTT2, GSTT4, GTF2A1, GTF3C2, GUCY1A2, GXYLT1, H1-2, H1-5, H2AC13, H2BC21, H4C11, H4C9, HACD4, HACE1, HACL2, HAGHL, HAL, HBEGF, HCFC2, HDAC11, HDAC5, HECW2, HES1, HES2,
HES7, HEXIM2, HEY2, HIBCH, HIF3A, HINT1, HINT3, HIRA, HIVEP1, HIVEP2, HK1, HLCS, HLX, HMGA1, HMGA2, HMGCL, HMGN1, HMX2, HMX3, HNRNPH1, HOMER2, HOMER3, HORMAD2, HOXB2, HOXB5,
HOXB7, HOXB9, HOXC10, HOXC13, HOXC5, HOXC6, HOXC8, HOXD8, HPS3, HPS6, HRAS, HRH4, HS6ST3, HSD17B14, HSF5, HSP90AA1, ICAM4, ID3, IDE, IDH3B, IDI2, IER5, IER5L, IFNA1, IFNA13,
IFNAR2, IGDCC3, IGF1, IGF2BP1, IGF2R, IGFBP2, IGFBP3, IGFBP5, IGFBP6, IGSF8, IKZF1, IKZF2, IL10RB, IL11, IL12B, IL12RB1, IL13, IL21, IL22RA1, IL22RA2, IL23A, IL31RA, IL5, INHBA, INO80D,
INPP1, INPP4A, INPP5E, INPP5J, INSM2, IPO11, IPPK, IQGAP2, IQSEC1, IRAK1BP1, IRX1, IRX4, ITGA3, ITGA5, ITGA7, ITGB3, ITGB4, ITGB8, ITIH3, ITLN1, IVD, JADE1, JAG2, JDP2, JMJD1C,
JMY, JPH1, JPT2, JUP, KAT5, KAT6B, KAT7, KATNAL2, KCNC1, KCNH4, KCNH8, KCNJ10, KCNJ12, KCNJ16, KCNJ6, KCNK10, KCNK2, KCNK4, KCNMA1, KCNMB1, KCNQ5, KCNS1, KCTD16, KCTD18, KCTD20,
KDM1B, KDM3B, KDM4A, KDM5B, KHNYN, KIF14, KIF21A, KIF21B, KIF26B, KIF5A, KIFC1, KLC1, KLF5, KLHL11, KLHL23, KLHL24, KLHL29, KLHL36, KMT2B, KMT5B, KPNA3, KREMEN2, KRT13, KRT15, KRT16,
KRT39, KRT73, KRT85, KRT86, KRTAP1-5, KRTAP10-10, KRTAP13-1, KRTAP4-1, KRTAP4-16, KRTAP4-4, KRTAP4-9, LACTB2, LAMC3, LARGE1, LARP1, LBX1, LCN8, LDLRAD2, LEMD1, LENG1, LGALS7, LGI3, LGMN, LGR5, LHPP,
LHX1, LHX3, LHX6, LHX9, LIAS, LIN28B, LIPT1, LITAF, LLPH, LMAN2L, LMBRD1, LMTK2, LORICRIN, LPCAT1, LPCAT4, LPGAT1, LPIN2, LRATD1, LRP11, LRPPRC, LRRC15, LRRN2, LTBP3, LYPD2, LYPD6,
LYPLA1, LYPLAL1, LYRM7, MACROD2, MACROH2A1, MADCAM1, MAEL, MAGI1, MAN1A2, MAN1C1, MANBAL, MAP2K6, MAP3K13, MAP3K5, MAP4K1, MAPK9, MARCKS, MARCO, MARK1, MARS1, MARS2, MB, MBTD1, MCL1, MCM6,
MCM9, MDGA1, MDM2, MECOM, MED13, MED16, MED21, MED7, MEFV, MEG3, MEGF6, MEOX2, MEX3A, MEX3B, MEX3D, MFAP2, MFSD1, MFSD6, MGAT5, MGAT5B, MIA2, MINK1, MIR133B, MIR135B, MIR147A,
MIR149, MIR193B, MIR199B, MIR204, MIR26B, MIR30A, MIR339, MIR34A, MIR365B, MIR379, MIR449C, MIR486-1, MIR615, MIR99B, MLH3, MLLT6, MLST8, MMAB, MMP13, MMRN2, MNT, MPEG1, MPL, MPP3, MPZL1,
MREG, MRM1, MRPS5, MRPS9, MSC, MSI2, MSL1, MSL2, MTHFD2, MTMR10, MTMR6, MTSS1, MUCL3, MXD3, MXRA8, MYADML2, MYB, MYBPC1, MYBPC2, MYC, MYCN, MYF5, MYH13, MYH9, MYL1,
MYL11, MYL3, MYOC, MYOG, NAALAD2, NAB1, NAP1L1, NARF, NAT8, NBEAL1, NBEAL2, NBR1, NCOA1, NCOA2, NDE1, NDRG2, NDUFA11, NDUFB7, NDUFV1, NEFH, NEK7, NEMP1, NENF, NEU2, NEUROD2,
NEUROG3, NFIL3, NFKB2, NFKBIE, NHLRC3, NHLRC4, NID2, NIFK, NIPBL, NIPSNAP2, NKAIN2, NKD2, NKX2-1, NKX2-6, NME1, NMRK2, NOBOX, NOP16, NOP58, NOTCH3, NPAS2, NPL, NPPC, NPTX1, NQO2,
NR1D1, NR2E1, NRBP2, NRCAM, NRP2, NRTN, NSD1, NSFL1C, NSG2, NSUN4, NT5DC3, NT5M, NTF3, NTN1, NTN3, NTRK3, NUCKS1, NUDT22, NUDT4, NUP107, NUS1, NXF1, NXPH1, NXPH4, OAZ1,
OBI1, OBSCN, OCA2, OGFRL1, OLIG1, OLIG2, OLIG3, ONECUT1, ONECUT2, ONECUT3, OPLAH, OSBP, OSR1, OTOP2, OTOS, OTUD1, OVOL1, OXSR1, P2RX1, P2RX3, PA2G4, PABPC1, PADI6, PAFAH1B1, PAIP1,
PAK2, PALS1, PAQR7, PARP10, PARS2, PAX2, PAX3, PAX5, PAX6, PAX8, PAX9, PBLD, PBX1, PBX2, PCBD1, PCBD2, PCBP3, PCDH15, PCDH8, PCDHAC1, PCDHB13, PCDHB6, PCDHGA12, PCDHGB5, PCGF2,
PCMTD1, PCOLCE, PCSK6, PDCD2, PDE10A, PDSS2, PDXP, PDZD2, PDZRN4, PELO, PER1, PERP, PEX1, PEX3, PFKFB3, PFKL, PFN2, PGM5, PGRMC2, PHF3, PHIP, PHLDA3, PHLPP1, PHOSPHO1, PHYHD1,
PID1, PIK3C2B, PIK3CG, PIK3IP1, PIP4K2A, PIP5KL1, PIPOX, PITPNA, PITRM1, PITX1, PKDCC, PKIA, PKLR, PKP1, PLA2G3, PLAGL2, PLCD3, PLCD4, PLCL1, PLCL2, PLEK, PLEKHA2, PLEKHA6, PLEKHG1, PLEKHH3,
PLEKHM3, PLIN4, PLK1, PLK2, PLK4, PLK5, PLXNA2, PLXNA4, PLXNC1, PLXND1, PMEPA1, PNMA1, PNMT, PNPLA8, POC5, POFUT4, POGLUT1, POGLUT2, POLD2, POLR2A, POLR3B, PORCN, POU2F2, POU3F1, POU3F2,
POU3F3, PPIA, PPIF, PPIL4, PPM1A, PPM1D, PPP1R1B, PPP1R2, PPP1R37, PPP1R3G, PPP1R7, PPP2R5A, PPP2R5C, PPP2R5D, PPP3CC, PPP6R2, PPP6R3, PRAF2, PRDM14, PRDM16, PRDM4, PRDM9, PRDX3, PRDX6, PRELP,
PRICKLE1, PRIM1, PRKAG1, PRLH, PRM1, PRMT1, PROKR2, PROX1, PRP4K, PRPF19, PRPF40B, PRR18, PRRC2C, PSAP, PSCA, PSEN2, PSMA3, PSMD1, PSMD7, PTBP2, PTEN, PTGDS, PTGES3, PTH1R, PTMA,
PTMS, PTP4A2, PTPDC1, PTPN14, PTPN22, PTPN7, PTPRK, PTPRN2, PTPRR, PTTG1IP, PTX3, PUM2, PURB, PVR, PWP1, PWP2, PWWP2A, PXK, PXT1, PYCARD, R3HCC1, RAB10, RAB15, RAB1B, RAB21,
RAB23, RAB29, RAB36, RAB37, RAB5B, RABIF, RACK1, RAE1, RALBP1, RALGAPA1, RALGPS1, RALGPS2, RANBP17, RANBP9, RAP2A, RAPH1, RARS1, RASGEF1C, RASGRP1, RASGRP2, RASL10A, RASL10B, RASSF10, RBFOX2, RBMS2,
RBP3, RBP7, RCOR2, RDH10, RDM1, REEP3, REG4, REP15, RERE, REV3L, REXO1, RFESD, RFNG, RFX8, RGMB, RGS1, RGS14, RGS20, RGS3, RGS5, RHBDL3, RHOH, RHOQ, RIC8B, RIF1,
RIMBP2, RIMS1, RIMS2, RIOK3, RMND1, RNASE6, RNF145, RNF146, RNF152, RNF169, RNF185, RNF216, RNF217, ROM1, ROR2, RP1, RPL10A, RPL27, RPL31, RPL41, RPN1, RPP14, RPRML, RPS15, RPS20,
RPS6KL1, RRAGA, RREB1, RTKN, RTN3, RTN4RL1, RUFY2, RWDD1, S100Z, S1PR4, SACK1E, SALL3, SAMHD1, SASH1, SCARF1, SCARNA6, SCGB3A1, SCN11A, SCPEP1, SCRN2, SCRT1, SDHA, SDR9C7, SEC14L3, SEC24C,
SEC63, SECISBP2, SELENOP, SEMA4C, SENP3, SENP6, SERINC2, SERINC5, SERPINB7, SERPINE2, SERPINF1, SERTAD2, SETD7, SF3B1, SFT2D3, SFTPA1, SGCB, SGK3, SH2B3, SH2D3C, SH3PXD2B, SHE, SHISA6, SHISA7, SHISA9,
SHISAL2B, SHMT1, SHQ1, SIDT1, SIK3, SIM1, SIRT1, SIX3, SIX5, SLAMF8, SLC11A1, SLC11A2, SLC12A8, SLC14A1, SLC16A10, SLC16A11, SLC16A13, SLC16A8, SLC16A9, SLC17A5, SLC22A4, SLC23A3, SLC25A11, SLC25A29, SLC25A3,
SLC25A35, SLC27A1, SLC28A3, SLC29A2, SLC29A3, SLC2A1, SLC2A12, SLC2A2, SLC2A4, SLC30A9, SLC35A3, SLC35D3, SLC35E4, SLC35F5, SLC38A2, SLC39A10, SLC39A6, SLC43A2, SLC45A2, SLC45A3, SLC46A3, SLC4A2, SLC4A7, SLC5A8, SLC7A10,
SLC8A3, SLCO5A1, SLFN5, SLIT1, SLITRK1, SLITRK6, SMAD5, SMAP1, SMARCAD1, SMARCB1, SMARCD1, SMG7, SMTNL2, SMURF2, SNED1, SNHG3, SNORD43, SNORD87, SNORD93, SNRPE, SNTB1, SNX13, SNX29, SNX32, SNX6,
SNX9, SOAT1, SOBP, SOCS2, SOCS3, SORBS3, SOWAHA, SOX10, SOX11, SOX13, SOX4, SOX5, SOX9, SP4, SP8, SPAG7, SPARC, SPARCL1, SPATA24, SPATS2L, SPHK1, SPINT1, SPIRE1, SPMAP2, SPNS2,
SPOCK2, SPRED2, SPRR1A, SPRY2, SPZ1, SQLE, SRBD1, SREBF2, SRGAP1, SRGAP2, SRP14, SRP68, SRRM3, SSBP2, ST3GAL1, ST6GALNAC4, STAB1, STAC2, STAU2, STC1, STC2, STEAP4, STIM2, STK11, STK25,
STK38, STMN3, STRADA, STRN, STRN3, STX7, SUMO1, SUOX, SUPT16H, SUSD3, SUZ12, SV2A, SV2C, SYCP3, SYDE1, SYNJ1, SYT1, SYT11, SYT14, SYT9, TAAR6, TAB2, TACO1, TACR2, TAF2,
TAF4, TAF6L, TAF9, TAFA2, TAGLN2, TANC2, TAOK1, TBC1D12, TBC1D30, TBX1, TBX2, TCEA1, TCF7L2, TCHHL1, TCL1A, TCP11L2, TDG, TDRD3, TDRD5, TEAD3, TEKT4, TENT4B, TERF1, TFB1M, TFEB,
TGFBRAP1, TGIF1, THADA, THOC3, THOC5, TIA1, TIGIT, TIRAP, TLE3, TLX3, TMED9, TMEM101, TMEM114, TMEM121, TMEM131, TMEM132E, TMEM14C, TMEM150A, TMEM169, TMEM170B, TMEM175, TMEM184B, TMEM191C, TMEM198, TMEM237,
TMEM40, TMEM70, TMEM98, TMPO, TMPRSS15, TMTC2, TNF, TNFRSF12A, TNFRSF21, TNFSF14, TNFSF4, TNK1, TNKS2, TNRC18, TNS1, TNS3, TOB2, TOMM22, TOMM6, TOMM70, TOP1MT, TOR1AIP2, TPR, TPSG1, TRAF3IP2,
TRAK2, TRAPPC3L, TRAPPC6B, TRARG1, TRIB2, TRIM13, TRIM27, TRIM37, TRIM40, TRIM41, TRIM7, TRIM9, TRIOBP, TRIP6, TRMT10C, TRMT11, TRMT61A, TRPM2, TRPV1, TRPV2, TSC1, TSGA10, TSHZ3, TSLP, TSN,
TSPAN1, TSPAN31, TSPAN5, TSPOAP1, TSSK3, TTC19, TTC34, TTC39C, TTC9, TTYH2, TUBA1C, TUBAL3, TUBB2B, TUBG2, TULP2, TUT7, TWIST1, TWIST2, TXLNA, TXNL4A, TYRO3, UBASH3A, UBB, UBE2F, UBE2G2,
UBE2N, UBE2T, UBE2V1, UBE2Z, UBLCP1, UBQLN1, UBTD2, UBTF, UBXN1, UBXN6, UCK2, UCN, UCN2, UFM1, UGGT2, UGT1A9, UHMK1, UHRF1, ULK2, UNC119, UNC80, UPK3A, UQCRQ, USP44, UST,
UXS1, VAMP3, VASH1, VASH2, VASP, VCL, VEGFC, VGLL3, VIPR2, VPREB3, VPS13A, VPS26A, VPS26B, VPS4B, VPS54, VSNL1, WASF1, WDFY2, WDR26, WDR64, WDR75, WFIKKN2, WHR1, WIPI1, WNK2,
WNT10A, WNT10B, WNT3A, WNT5A, WNT5B, WNT7B, WNT9B, XBP1, XKR4, XPO7, XPOT, XRCC5, YDJC, YOD1, YWHAZ, YY1, ZAP70, ZBTB16, ZBTB2, ZBTB25, ZBTB32, ZBTB4, ZBTB41, ZBTB45, ZBTB7A,
ZBTB7B, ZBTB7C, ZBTB9, ZC3H10, ZC3H7B, ZC3HC1, ZCCHC17, ZCCHC9, ZDBF2, ZDHHC17, ZDHHC5, ZDHHC6, ZDHHC8, ZFP69, ZFPM2, ZFYVE1, ZG16, ZMYND11, ZMYND15, ZMYND19, ZNHIT3, ZNRF3, ZSWIM6, ZUP1, ZYX
